# DESMOPRESSIN

Organism: Homo sapiens
Source: DGIdb

Targets (5):
- F8 (coagulation factor VIII): PharmGKB
- OXTR (oxytocin receptor): agonist; DTC, GuideToPharmacology, TTD
- AVPR1B (arginine vasopressin receptor 1B): agonist; ChEMBL, GuideToPharmacology, TEND, TTD, TdgClinicalTrial
- AVPR2 (arginine vasopressin receptor 2): agonist; ChEMBL, GuideToPharmacology, TTD, TdgClinicalTrial
- AVPR1A (arginine vasopressin receptor 1A): agonist; ChEMBL, GuideToPharmacology, TEND, TTD, TdgClinicalTrial
